Minocycline
Homo sapiens, Harmonizome dataset CTD Gene-Chemical Interactions

A tetracycline analogue having a dimethylamino group at position 7 and lacking the methyl and hydroxy groups at position 5. (Chemical Entities of Biological Interest Ontology, CHEBI_50694)

Link: http://ctdbase.org/detail.go?type=chem&acc=D008911
Set type: chemical
Association: gene-chemical associations by manual literature curation
Measurement: association by literature curation

Genes (61):
AIFM1 APP ATF3 ATF6 ATP5PD BAK1 BAX BCL2 BID CASP1 CASP12 CASP3 CASP7 CASP8 CASP9 CCL2 CCL3 CCL4 CCL5 CXCL8 CYCS DDIT3 DIABLO EGLN1 EIF2AK2
EIF2AK3 EIF2S1 ERN1 FMR1 GJC2 HIF1A HSPA5 HSPD1 HTT ICAM1 IL1B IL6 IL6R INA JUN MAPK8 MAPKAPK5 MMP2 MMP9 NOS2 PAFAH1B2 PRKN PRTN3 RELA SLC22A6
SLC22A7 SLC6A3 SNAP25 STMN1 TGFB2 TNF TP53 VEGFA VHL XBP1 XIAP
